Organism: Caenorhabditis elegans
Source: WormEnrichr library GO Molecular Function 2018
Set type: genes annotated to a Gene Ontology molecular function

Genes (15):
cdk-1, cdk-11.1, cdk-11.2, cdk-12, cdk-14, cdk-2, cdk-4, cdk-5, cdk-7, cdk-8, cdk-9, cdkl-1, dyf-18, pct-1, prpf-4

Set: cyclin-dependent protein serine/threonine kinase activity (GO:0004693)
